Neuronopathy
Homo sapiens, Harmonizome dataset DisGeNET Gene-Disease Associations

Link: https://www.disgenet.org/browser/0/1/0/C1833308
Set type: disease
Association: gene-disease associations curated from genetic association studies
Measurement: genetic association by data aggregation from genome-wide association and other genetic association studies

Genes (15):
- AIFM1 (apoptosis inducing factor mitochondria associated 1)
- BCL2A1 (BCL2 related protein A1)
- BSCL2 (BSCL2 lipid droplet biogenesis associated, seipin)
- DCTN1 (dynactin subunit 1)
- FBXO38 (F-box protein 38)
- GARS1 (glycyl-tRNA synthetase 1)
- GART (phosphoribosylglycinamide formyltransferase, phosphoribosylglycinamide synthetase, phosphoribosylaminoimidazole synthetase)
- HSPB1 (heat shock protein family B (small) member 1)
- HSPB3 (heat shock protein family B (small) member 3)
- HSPB8 (heat shock protein family B (small) member 8)
- KIF1B (kinesin family member 1B)
- MAD2L1BP (MAD2L1 binding protein)
- PNPO (pyridoxamine 5'-phosphate oxidase)
- REEP1 (receptor accessory protein 1)
- WARS1 (tryptophanyl-tRNA synthetase 1)
